Organism: Homo sapiens
Source: TFLink, small-scale evidence

Targets (4):
- BRCA1 (BRCA1 DNA repair associated): chromatin immunoprecipitation assay, inferred by curator [GTRD, ReMap, TRRUST]; PMID 29087512, 29126285, 27924024, 20818429
- BRCA2 (BRCA2 DNA repair associated): chromatin immunoprecipitation assay, inferred by curator [ReMap, TRRUST]; PMID 29087512, 18765668, 29126285
- CLDN7 (claudin 7): chromatin immunoprecipitation assay, inferred by curator [GTRD, TRRUST]; PMID 29087512, 27924024, 19277896
- KRT18 (keratin 18): chromatin immunoprecipitation assay, inferred by curator [ReMap, TRRUST]; PMID 15831101, 29087512, 29126285

Transcription factor: CTBP1 (C-terminal binding protein 1)
